myo-inositol import across plasma membrane
Saccharomyces cerevisiae S288C, Gene Ontology annotations

The directed movement of myo-inositol from outside of a cell, across the plasma membrane and into the cytosol.

Identifier: GO:1904679
Synonyms: myo-inositol import into cell
Parent terms: is a polyol transmembrane transport; is a myo-inositol transport; is a import across plasma membrane
Aspect: biological process
Evidence codes: IBA biological aspect of ancestor

Genes annotated directly: involved in, IBA (4):
CIN10, ITR1, ITR2, YFL040W
